# myeloid leukocyte migration

Organism: Mus musculus
Source: Gene Ontology annotations
Aspect: biological process
Evidence codes: IEA electronic annotation

The movement of a myeloid leukocyte within or between different tissues and organs of the body.

Genes annotated directly: involved in, IEA (4):
Sirpa Sirpb1a Sirpb1b Sirpb1c

Further genes annotated to more specific terms (131):
Irak4 Mmp9 Myo9b Gbf1 Dapk2 Cxcl1 Ednrb Il17a Pdgfb Itgb2l Bsg Il1b Spp1 Prkca Stat5b Ccl7 Ccl28 Prtn3 Itga9 Ccl21a Itga1 Rps19 Edn2 Csf3r Edn3
Jagn1 Rpl13a Ccdc92 Tgfb2 Vav1 Ccr1 Ccl2 Nup85 Flt1 Ccl22 Fcgr3 Cxcl10 Mcoln2 Lgals3 Jaml Vav3 Coro1c Ptpro Slc37a4 Pf4 Trim55 Lypd11 Calca Cxcr1 Ccr7
Anxa1 Emp2 Cx3cr1 Ccr1l1 Itgb2 Cxadr Cxcl17 Ninj1 Ccl21b Pikfyve Cd177 Arhgef5 Ccr3 S100a8 Ccl21c Il17rc Cxcl5 Cxcl9 Cxcr2 Cklf S100a9 Pde4b Tafa4 Lypd10 Ccl5
Prcd Pecam1 Cxcl2 Srp54a Ppib C5ar1 Ccl1 Gpr35 Syk Ccr2 Trem3 Il17ra Cxcl15 Cx3cl1 Ccl12 Ppia Kit Ccl11 Cxcl3 Tnfsf11 Ccl8 Scg2 Ror2 Ccl24 Fam3d
Mmp2 Trem1 Chga Ctsg Msmp Dpep1 Cxcl13 Fcer1g Umod Gp2 Itgam Pde4d Ccl25 Vegfa Gm5849 Retnlg Ccl3 Ccl4 Rac1 Pik3ca Jam3 Epx Il17b Wdr1 Ccl19
Cyp4f13 Ifng Enpp1 Ccl27a Ccl26 Prex1

Identifier: GO:0097529
Parent terms: is a leukocyte migration
Child terms with annotated genes: myeloid dendritic cell chemotaxis (4); monocyte chemotaxis (20); monocyte extravasation (4); granulocyte migration (98); mast cell migration (6); macrophage migration (26)
